Disease: juvenile neuronal ceroid lipofuscinosis 2
Species: Homo sapiens
Database: GenCC gene-disease validity submissions
Identifier: MONDO:0979345

Genes (1):
- TPP1 (tripeptidyl peptidase 1): supportive (autosomal recessive, Orphanet) PMID:32412666 PMID:34733232
